microRNA set: GO0050501 hyaluronan synthase activity
Species: Homo sapiens
Database: miEAA, miRWalk GO mature

microRNAs (5):
hsa-let-7a-5p hsa-miR-192-5p hsa-miR-204-5p hsa-miR-215-5p hsa-miR-25-3p
